GO term: negative regulation of receptor-mediated endocytosis involved in cholesterol transport
Species: Sus scrofa
Database: Gene Ontology annotations
Description: Any process that stops, prevents or reduces the frequency, rate or extent of receptor-mediated endocytosis involved in cholesterol transport.
Identifier: GO:1905601
Synonyms: down regulation of receptor-mediated endocytosis involved in cholesterol transport; down-regulation of receptor-mediated endocytosis involved in cholesterol transport; downregulation of receptor-mediated endocytosis involved in cholesterol transport
Parent terms: is a negative regulation of intracellular cholesterol transport; is a negative regulation of receptor-mediated endocytosis
Regulates: negatively regulates receptor-mediated endocytosis involved in cholesterol transport
Aspect: biological process
Evidence codes: IEA electronic annotation

Genes annotated directly (1):
- PCSK9 (proprotein convertase subtilisin/kexin type 9): involved in, IEA
